Phenotype: impaired muscle relaxation
Species: Mus musculus
Database: Mouse Genome Informatics, Mammalian Phenotype annotations of single-gene genotypes
Description: reduced or absent ability of muscle to lengthen following contractions
Identifier: MP:0003157
Parent terms: is a abnormal muscle relaxation
Child terms with annotated genes: decreased cardiac muscle relaxation (5)

Genes whose perturbation gives this phenotype (23):
- Scn4a (sodium channel, voltage-gated, type IV, alpha): Scn4a<tm1Ljh>/Scn4a<+> PMID:18317596; Scn4a<tm1.1Ljh>/Scn4a<+> PMID:18317596; Scn4a<m1Aaa>/Scn4a<+> PMID:25348630
- Strit1 (small transmembrane regulator of ion transport 1): Strit1<em1Eno>/Strit1<em1Eno> PMID:26816378
- Casq1 (calsequestrin 1): Casq1<Gt(OST82566)Lex>/Casq1<Gt(OST82566)Lex> PMID:17627988
- Col19a1 (collagen, type XIX, alpha 1): Col19a1<tm2Rmz>/Col19a1<tm2Rmz> PMID:15302855
- Prkg1 (protein kinase, cGMP-dependent, type I): Prkg1<tm1Hfm>/Prkg1<tm1Hfm> PMID:10688876
- Irag1 (inositol 1,4,5-triphosphate receptor associated 1): Irag1<tm2.1Jens>/Irag1<tm2.1Jens> PMID:20080989
- Cfh (complement component factor h): Cfh<tm1.1Song>/Cfh<tm1.1Song> PMID:28057640
- Limch1 (LIM and calponin homology domains 1): Limch1<em1Coop>/Limch1<em1Coop> PMID:36977593
- Dmd (dystrophin, muscular dystrophy): Dmd<mdx-2Cv>/Y PMID:2919177; Dmd<mdx-3Cv>/Y PMID:2919177; Dmd<mdx>/Y PMID:2919177
- Ar (androgen receptor): Ar<tm4(AR)Dmr>/Y PMID:16981011
- Tardbp (TAR DNA binding protein): Tardbp<m1H>/Tardbp<+> PMID:24465814
- Mybpc2 (myosin binding protein C, fast-type): Mybpc2<tm1Ssad>/Mybpc2<tm1Ssad> PMID:33888578
- Mbnl2 (muscleblind like splicing factor 2): Mbnl2<Gt(RRK149)Byg>/Mbnl2<Gt(RRK149)Byg> PMID:18213585
- Stim1 (stromal interaction molecule 1): Stim1<tm3Ics>/Stim1<+> PMID:30576443
- Kbtbd13 (kelch repeat and BTB (POZ) domain containing 13): Kbtbd13<em1Coeo>/Kbtbd13<em1Coeo> PMID:31671076
- Scn8a (sodium channel, voltage-gated, type VIII, alpha): Scn8a<m11J>/Scn8a<m11J>
- Mybpc3 (myosin binding protein C, cardiac): Mybpc3<tm1Lcrr>/Mybpc3<tm1Lcrr> PMID:15249187
- Npr2 (natriuretic peptide receptor 2): Npr2<slw>/Npr2<slw> PMID:20616347
- myol: myol/myol
- Apoe (apolipoprotein E): Apoe<tm1Unc>/Apoe<tm1Unc> PMID:10666072
- Atp2a1 (ATPase, Ca++ transporting, cardiac muscle, fast twitch 1): Atp2a1<tm1Dhm>/Atp2a1<tm1Dhm> PMID:12556521
- Clcn1 (chloride channel, voltage-sensitive 1): Clcn1<adr-mto>/Clcn1<adr-mto>; Clcn1<adr-mto2J>/Clcn1<adr-mto2J> PMID:16717059; Clcn1<adr-mto9J>/Clcn1<adr-mto9J>; 1 more
- Ryr1 (ryanodine receptor 1, skeletal muscle): Ryr1<tm1.1Inp>/Ryr1<tm1.1Inp> PMID:22139840

Further genes annotated to more specific terms (5):
Pkn1 Nebl Tnnc1 Micu2 Hrc
